Organism: Homo sapiens
Source: Harmonizome dataset PFOCR Pathway Figure Associations 2024
Set type: pathway
Association: protein-pathway associations extracted from figures in published literature
Measurement: association by literature curation

Genes (7):
- BMP7 (bone morphogenetic protein 7)
- EGFR (epidermal growth factor receptor)
- HGF (hepatocyte growth factor)
- KCP (kielin cysteine rich BMP regulator)
- SKI (SKI proto-oncogene)
- SRC (SRC proto-oncogene, non-receptor tyrosine kinase)
- USF2 (upstream transcription factor 2, c-fos interacting)

Gene set: PMC3188682__F3
TGFB1/SMAD3 signaling as an integrator of fibrotic mechanisms in the kidney (Pathway Figure Optical Character Recognition, )
Study: PMC3188682
Link: https://pfocr.wikipathways.org/figures/PMC3188682__F3.html
